Organism: Drosophila melanogaster
Source: Alliance of Genome Resources curated wild-type expression

Genes expressed here (3):
- CG17646 (uncharacterized protein): (adult stage, in situ reporter) PMID:26627257
- DAT (Dopamine transporter): (adult stage, in situ reporter) PMID:26627257
- amn (amnesiac): (adult stage, in situ reporter) PMID:18395827; (adult stage, in situ reporter) PMID:26627257

Structure: mushroom body beta' lobe slice 1
Proximal-most slice of the mushroom body beta' lobe.
Identifier: FBbt:00100278
Synonyms: beta' lobe 1; beta'1; beta'1 compartment; mushroom body beta' lobe segment 1; mushroom body beta' lobe shaft
Parent terms: is a mushroom body beta' lobe slice
